Phenotype: trachea inflammation
Species: Rattus norvegicus
Database: Rat Genome Database, Mammalian Phenotype annotations
Description: local accumulation of fluid, plasma proteins, and leukocytes in the trachea
Identifier: MP:0013498
Synonyms: tracheal inflammation; tracheitis
Parent terms: is a respiratory system inflammation

Genes whose perturbation gives this phenotype (1):
- Arsb (arylsulfatase B): PMID:21887218
